phosphatidylinositol binding (GO:0035091)
Caenorhabditis elegans, WormEnrichr library Coexpression Predicted GO Molecular Function 2018

Set type: genes predicted for the term from their co-expression with genes already linked to it

Genes (112):
- abt-2 (ABC transporter domain-containing protein)
- abts-3 (Bicarbonate transporter-like transmembrane domain-containing protein)
- ace-2 (Carboxylic ester hydrolase)
- aex-3 (MAP kinase-activating death domain protein)
- azin-1 (AntiZyme INhibitor;Antizyme inhibitor 1;BRCA1)
- bar-1 (Beta-catenin/armadillo-related protein 1)
- C24A8.6 (G-protein coupled receptors family 1 profile domain-containing protein)
- camt-1 (Calmodulin-binding transcription activator homolog 1)
- catp-1 (Cation-transporting P-type ATPase N-terminal domain-containing protein)
- cccp-1 (CARD domain-containing protein)
- ceh-14 (LIM/homeobox protein ceh-14)
- cest-26 (Carboxylic ester hydrolase)
- ckr-2 (G-protein coupled receptors family 1 profile domain-containing protein)
- clp-4 (Calpain clp-4)
- cnt-1 (ANK_REP_REGION domain-containing protein;Arf-GAP with coiled-coil, ANK repeat and PH domain-containing protein 2;Truncated cnt-1)
- cpna-1 (Copine family protein 1)
- cyp-33C7 (CYtochrome P450 family)
- daf-2 (Insulin-like receptor subunit beta;Protein kinase domain-containing protein;receptor protein-tyrosine kinase)
- daf-4 (Cell surface receptor daf-4;Serine/threonine-protein kinase receptor;receptor protein serine/threonine kinase)
- daf-8 (Smad protein daf-8)
- dapk-1 (Death-associated protein kinase dapk-1;non-specific serine/threonine protein kinase)
- dgk-1 (Diacylglycerol kinase)
- dkf-2 (Serine/threonine-protein kinase dkf-2)
- dlk-1 (Mitogen-activated protein kinase kinase kinase dlk-1)
- dnbp-1 (SH3 domain-containing GRB2-like protein;SH3 domain-containing protein)
- dyn-1 (Dynamin)
- eat-17 (Rab GTPase-activating protein eat-17)
- eat-6 (Sodium/potassium-transporting ATPase subunit alpha)
- egl-19 (Voltage-dependent L-type calcium channel subunit alpha)
- egl-2 (Potassium voltage-gated channel protein eag)
- exc-7 (RRM domain-containing protein)
- gap-1 (C2 domain-containing protein;GTPase Activating Protein family;Ras GTPase-activating protein gap-1)
- gbb-1 (G-protein coupled receptors family 3 profile domain-containing protein;Gamma-aminobutyric acid type B receptor subunit 1)
- gem-1 (MFS domain-containing protein)
- gid-2 (RING-Gid-type domain-containing protein)
- gon-2 (LSDAT_euk domain-containing protein;Transient receptor potential channel)
- gpcp-1 (Putative glycerophosphocholine phosphodiesterase GPCPD1 homolog 1)
- hda-4 (Histone deacetylase 4)
- hif-1 (Hypoxia-inducible factor 1;PAS domain-containing protein)
- hpo-11 (Protein kinase domain-containing protein)
- ida-1 (Receptor-type tyrosine-protein phosphatase-like ida-1)
- ipla-2 (Intracellular phospholipase A2)
- K02F3.2 (putative calcium-binding mitochondrial carrier K02F3.2)
- kcc-2 (K+/Cl-Cotransporter)
- kdin-1 (KAP NTPase domain-containing protein)
- kin-2 (cAMP-dependent protein kinase regulatory subunit)
- klp-4 (Kinesin motor domain-containing protein)
- lin-14 (Protein lin-14)
- lin-18 (Inactive tyrosine-protein kinase RYK)
- marc-5 (RING-CH-type domain-containing protein)
- mbl-1 (Muscleblind-like protein)
- mca-3 (Calcium-transporting ATPase)
- mgl-2 (G-protein coupled receptors family 3 profile domain-containing protein)
- mlk-1 (Mitogen-activated protein kinase kinase kinase mlk-1)
- mrp-1 (ABC-type glutathione-S-conjugate transporter)
- mrp-2 (ABC-type glutathione-S-conjugate transporter)
- mrp-6 (Multidrug resistance-associated protein lethal(2)03659)
- nep-2 (Neprilysin-2)
- nhl-2 (B box-type domain-containing protein)
- nhr-3 (Nuclear hormone receptor family member nhr-3)
- nhx-4 (Sodium/hydrogen exchanger)
- nkb-1 (Sodium/potassium-transporting ATPase subunit beta-1)
- npr-28 (G-protein coupled receptors family 1 profile domain-containing protein)
- par-1 (Serine/threonine-protein kinase par-1)
- pck-1 (Phosphoenolpyruvate carboxykinase)
- pde-4 (Phosphodiesterase;putative 3',5'-cyclic-AMP phosphodiesterase pde-4)
- pde-6 (Phosphodiesterase;putative 3',5'-cyclic phosphodiesterase pde-6)
- pdfr-1 (Calcitonin receptor-like protein 1)
- pept-3 (Peptide transporter 3)
- pezo-1 (Piezo-type mechanosensitive ion channel component 1)
- pifk-1A (1-phosphatidylinositol 4-kinase;PhosphoInositide Four Kinase (PI-4 Kinase))
- pkc-1 (Protein kinase C;Protein kinase C-like 1B)
- plc-1 (1-phosphatidylinositol 4,5-bisphosphate phosphodiesterase epsilon-1;Phosphoinositide phospholipase C)
- plx-1 (Sema domain-containing protein)
- ptl-1 (Microtubule-associated protein)
- R08F11.1 (Glycosyl-hydrolase family 116 catalytic region domain-containing protein;Non-lysosomal glucosylceramidase)
- rme-1 (Dynamin-type G domain-containing protein)
- rpm-1 (E3 ubiquitin-protein ligase rpm-1)
- saeg-1 (Suppressor of activated egl-4 protein 1)
- scrm-1 (Phospholipid scramblase)
- skn-1 (BZIP domain-containing protein;Protein skinhead-1)
- slo-1 (BK channel;Calcium-activated potassium channel slo-1)
- slo-2 (RCK N-terminal domain-containing protein)
- sma-10 (Leucine-rich repeats and immunoglobulin-like domains protein sma-10)
- sma-9 (Transcription factor sma-9)
- spl-3 (sphinganine-1-phosphate aldolase)
- T04C9.1 (Rho GTPase-activating protein 26;SH3 domain-containing protein)
- tat-2 (Phospholipid-transporting ATPase)
- tax-6 (Serine/threonine-protein phosphatase 2B catalytic subunit)
- tbc-14 (TBC1 domain family member 15)
- tbc-17 (CRC domain-containing protein;Rab-GAP TBC domain-containing protein)
- tom-1 (Lethal giant larvae homologue 2 domain-containing protein;V-SNARE coiled-coil homology domain-containing protein)
- tpa-1 (Protein kinase C-like 1)
- tps-1 (Alpha,alpha-trehalose-phosphate synthase)
- trak-1 (HAP1 N-terminal domain-containing protein)
- trk-1 (Protein kinase domain-containing protein)
- tub-2 (Tubby C-terminal domain-containing protein)
- ubc-8 (UBC core domain-containing protein)
- unc-10 (Rab-3-interacting molecule unc-10)
- unc-103 (Cyclic nucleotide-binding domain-containing protein;Potassium voltage-gated channel unc-103)
- unc-11 (Phosphatidylinositol-binding clathrin assembly protein unc-11)
- unc-116 (Kinesin heavy chain)
- unc-13 (Phorbol ester/diacylglycerol-binding protein unc-13;Protein kinase C)
- unc-14 (RUN domain-containing protein)
- unc-16 (JNK-interacting protein)
- unc-2 (Voltage-dependent calcium channel type A subunit alpha-1)
- unc-43 (Calcium/calmodulin-dependent protein kinase II association-domain domain-containing protein;Calcium/calmodulin-dependent protein kinase type II)
- unc-53 (Adapter protein unc-53;Calponin-homology (CH) domain-containing protein)
- unc-73 (CRAL-TRIO domain-containing protein;DH domain-containing protein;Rho guanine nucleotide exchange factor 26;Triple functional domain protein)
- vhp-1 (Tyrosine-protein phosphatase vhp-1;protein-tyrosine-phosphatase)
- Y92H12A.2 (E3 ubiquitin-protein ligase;HECT-type E3 ubiquitin transferase)
- zfh-2 (Zinc Finger and Homeobox;Zinc finger homeobox protein 4;Zinc finger protein)
